Organism: Mus musculus
Source: Alliance of Genome Resources disease annotations
Evidence codes: IEA electronic annotation

Associated genes (1):
- Ripor2 (RHO family interacting cell polarization regulator 2): implicated via orthology, IEA based on RIPOR2 (Hsa)

Disease: autosomal recessive nonsyndromic deafness 104
An autosomal recessive nonsyndromic deafness that has material basis in mutation in the FAM65B gene on chromosome 6p22.
Identifier: DOID:0110465
Synonyms: autosomal recessive deafness 104; DEAFNESS, AUTOSOMAL RECESSIVE 104; DFNB104
Parent terms: is a autosomal recessive nonsyndromic deafness
